Organism: Mus musculus
Source: Enrichr library MGI Mammalian Phenotype Level 4 2024
Set type: genes associated with a phenotype
Resource: http://www.informatics.jax.org/

Genes (17):
Atoh1, Cib2, Fscn2, Pcdh15, Myo7a, Actb, Tprn, Actg1, Eya1, Tshr, Myo6, Cdh23, Cldn9, Espnl, Adgrv1, Whrn, Baiap2l2

Gene set: Decreased Outer Hair Cell Stereocilia Number MP:0004529
